Organism: Homo sapiens
Source: Probes & Drugs

Targets (5):
- DRD2 (dopamine receptor D2): cellular pActivity 7.15
- HTR1A (5-hydroxytryptamine receptor 1A): cellular pActivity 7.14
- HTR2A (5-hydroxytryptamine receptor 2A): cellular pActivity 6.95
- HTR2B (5-hydroxytryptamine receptor 2B): cellular pActivity 6.95
- HTR2C (5-hydroxytryptamine receptor 2C): cellular pActivity 6.95

Compound: PD181486
